Organism: Homo sapiens
Source: miEAA, NPInter mature

microRNAs (38):
- hsa-miR-1206
- hsa-miR-1293
- hsa-miR-1305
- hsa-miR-130b-3p
- hsa-miR-146b-3p
- hsa-miR-1910-5p
- hsa-miR-19a-3p
- hsa-miR-19b-1-5p
- hsa-miR-204-5p
- hsa-miR-3126-3p
- hsa-miR-3166
- hsa-miR-3183
- hsa-miR-32-3p
- hsa-miR-339-3p
- hsa-miR-361-3p
- hsa-miR-374a-3p
- hsa-miR-374b-3p
- hsa-miR-4289
- hsa-miR-452-3p
- hsa-miR-510-5p
- hsa-miR-516a-3p
- hsa-miR-516b-3p
- hsa-miR-520g-3p
- hsa-miR-520h
- hsa-miR-544b
- hsa-miR-548c-3p
- hsa-miR-548d-3p
- hsa-miR-551b-3p
- hsa-miR-589-3p
- hsa-miR-593-3p
- hsa-miR-628-3p
- hsa-miR-629-3p
- hsa-miR-633
- hsa-miR-642a-5p
- hsa-miR-664a-3p
- hsa-miR-874-3p
- hsa-miR-876-3p
- hsa-miR-885-3p

microRNA set: NUAK1
